# MP_RENAL_TUBULAR_NECROSIS

Organism: Mus musculus
Source: MSigDB 2026.2.Mm, Mammalian Phenotype Ontology

morphological changes resulting from pathological death of renal tubular tissue; usually due to irreversible damage

Members (22):
C3 Crim1 Cdk10 Hells Sptb Smad3 Slc7a9 Tgfb1 Umod Sall1 Spta1 Spp1 Clec2h Tusc2 Nos3 Stk24 Hmox1 Aprt Rrm2b Mocos Tlr4 Dnase1

Exact source: MP:0004154
